# mannan polymerase II complex

Organism: Nakaseomyces glabratus CBS 138
Source: Gene Ontology annotations
Aspect: cellular component
Evidence codes: IEA electronic annotation

A complex with alpha-(1->6)-mannosyltransferase activity, located in the cis Golgi membrane; adds mannan to N-linked glycans on proteins as part of the elongation of alpha 1,6-linked Man backbone. In S. cerevisiae, contains Mnn9p, Anp1p, Mnn10p, Mnn11p, and Hoc1p.

Genes annotated directly (2):
- CAGL0L12804g: part of, IEA
- ANP1 (Anp1p): part of, IEA

Identifier: GO:0140497
Parent terms: is a mannan polymerase complex
